Organism: Saccharomyces cerevisiae S288C
Source: Gene Ontology annotations
Aspect: molecular function
Evidence codes: IEA electronic annotation

Genes annotated directly (1):
- ALO1 (D-arabinono-1,4-lactone oxidase): enables, IEA

GO term: oxidoreductase activity, acting on the CH-OH group of donors, oxygen as acceptor
Catalysis of an oxidation-reduction (redox) reaction in which a CH-OH group acts as a hydrogen or electron donor and reduces an oxygen molecule.
Identifier: GO:0016899
Parent terms: is a oxidoreductase activity, acting on CH-OH group of donors
Child terms with annotated genes: D-arabinono-1,4-lactone oxidase activity (1)
